Type 1 diabetes mellitus_Muscle - Striated (Skeletal) (MMHCC)_GSE1659
Homo sapiens, Harmonizome dataset GEO Signatures of Differentially Expressed Genes for Diseases

Study: GSE1659
Link: http://www.ncbi.nlm.nih.gov/geo/query/acc.cgi?acc=GSE1659
Set type: disease perturbation
Association: gene-disease associations by differential expression of gene following disease perturbation
Measurement: gene expression by microarray

Increased expression (300):
TBC1D20, RALBP1, RABAC1, BCL2L13, CLTB, RPLP0, POLR2C, B2M, EEF2, TMEM38B, ITGB1BP1, RPL18, KDM3B, DBI, STK38, KCMF1, RPS23, FKBP5, SUMO3, LRBA, RPS19, ODC1, SLC66A2, EIF4EBP1, LOX,
GOLGA4, KLF9, NFKBIA, PKP4, RAB7A, MAP1LC3B, FOXO3, STX12, EIF3K, PRMT3, RPL6, WDR43, GORASP2, LIFR, ZNF274, RPL10, NPEPL1, RETREG1, EIF2B5, APP, ARGLU1, SAR1A, C5orf15, NCKAP1, ETF1,
SYF2, GABARAPL1, RPS10, SMYD2, CPSF4, RPL8, IMP3, WDR7, TRAF3IP2, SLC25A28, CUL4A, DNAJB6, SEC13, PTP4A3, MTMR1, ILKAP, TMED10, CUL1, LRRC59, CD63, ECH1, LDHAL6A, SUDS3, GFER, MXI1,
ACP1, CNNM2, ACOT9, IGBP1, ZFP37, LMNA, KIF1C, CDV3, SPSB1, GLUL, HGSNAT, FEZ1, RAP1GDS1, CLK1, RAC1, XPO7, RPL13, SLC24A3, MAPK14, EMG1, TIAL1, ATP1B3, SELENOK, NDE1, PUM2,
EPB41, SBF2, AP3B1, RAB5IF, RAD23B, FKBP1A, LSP1, GABARAP, TUBB3, GALNT2, ZNF598, CACNG1, MAP1LC3A, DNAJC8, PSMA7, GINM1, ABCE1, RPL7, UTP3, UTP4, DDX1, ITCH, PLIN4, PSMA4, CD99L2,
AIMP1, CA14, RORC, RPL5, SESN1, MYF6, NR1H3, DRG1, JAGN1, BCL10, EPRS1, PSMC2, DPP8, REXO2, OSBPL5, DUSP1, PSMD7, LRRC58, ANAPC16, PPM1A, RPL3, IPO4, PPP3CC, CKAP2, MORF4L1,
ACSS1, AGRP, CPSF2, ANKRD2, SF3B3, CHD7, SIN3B, SMAD4, CTRB2, GTPBP4, ZFYVE19, RIOK3, PAPSS1, USF2, ALDH1A1, CAT, ANK3, EIF3C, RACK1, MECP2, YTHDF1, CTSV, ASAH1, TADA2B, PSIP1,
ADCY2, THBS1, HSPA1L, PHC1, AKT1, APOD, HOXB2, ARF1, PCBP2, ERRFI1, RRAGC, UBQLN2, C1QC, SLU7, ARAF, ZDHHC3, PADI2, B4GALT1, RPS5, TRMT1, SFR1, GDAP2, USP7, SERINC3, DAZAP2,
EZH1, NCOR1, SLC27A2, PSMC1, ZBTB2, B3GALT2, CLPTM1, SRPX, RPS28, UBE2I, GOLGA5, GTF2E2, FAF1, SCARB2, PPM1B, CEBPG, SIVA1, IMPDH2, ATG13, EEF1A1, POLR2E, VPS4A, HSP90B1, ZKSCAN1, ZNF706,
EIF2B2, RUFY1, HLA-A, IL6ST, SLC12A2, CDK2AP1, CHRNB1, NAPSA, PARP6, VKORC1, LPIN1, KAT2B, NUDT4, HAGH, SEC61A1, ART3, PSMD4, PAIP2B, TTC1, XTBD1, PLBD1, RPL13A, CTDSP2, QRICH1, TAF10,
RERE, WDR45, MAFK, RPL10A, PDE8A, SEC62, TMEM245, ZNF32, BTF3, EIF2B1, ZNF639, PAFAH1B2, NDFIP2, BBLN, PNP, RPL7A, ABCF1, SART1, KCTD20, DES, LAMP1, PARD3, HOXC9, FYRD1, FBLN1,
DYM, CIRBP, PKD2, BAK1, DDX18, LARS1, CRK, PSMA5, TAF8, ANKRD17, AEBP2, CXCL14, BTG2, GAB1, DDX19A, CSTB, SPIN1, RPS2, TPD52, AKR1A1, EXOC7, BRAP, CLIP1, NPM1, SPTLC2

Decreased expression (300):
HSPA9, NKIRAS1, LARP4B, DNAJC4, STIM1, GSTZ1, DYNLL2, AGPAT1, ANKH, COQ9, SNRNP25, MCAM, TRIO, NKAIN1, ADSS1, ITM2C, ACTG1, LDHA, OSBPL1A, RAMP1, ATP5F1A, TP53INP2, RNH1, NDUFS6, NFS1,
ITPA, H1-0, NDUFB5, SDHC, PSME2, SLC25A4, DQX1, TPT1, RASA4, SLC31A1, MRPS11, SDHAF1, GLRX, MLH1, FASN, UBE2R2, TNNT3, TRAPPC5, PCBP4, SEL1L, NDUFA11, PRRC2A, TBCK, METTL26, P4HA1,
ENO3, NIPSNAP2, SPRYD4, NDUFA8, RTL6, SF3A1, ALDOA, PRNP, NSUN4, NUDT3, TMX2, FRZB, CLCN3, RPL7L1, UBXN1, MYL3, SAMM50, PPA1, VASP, PARM1, MRPL11, TIMM13, VTA1, CXCL12, MAD2L1BP,
HSPB8, PGK1, OAZ2, MYH1, MPP3, BCKDK, MRM3, MRPS31, EDEM3, TNNI2, SUCLG1, PLXND1, SRSF6, ACTA1, RTN3, EMID1, ART1, PNKD, CACNA1S, CSTF2T, PKDCC, PTHLH, CD5, SP4, RYR1,
KIF3C, KCNH2, ALG2, SDHB, PTPRS, MRPS25, CCDC28B, PPID, MTIF2, FH, MRPL48, TMED9, PDGFA, MDH2, ALAD, RCOR1, B3GALNT2, ENTPD4, NRP1, LSM7, MAPK6, FARS2, DGUOK, LRPPRC, COL5A1,
PARP1, SPAG7, ECI1, C6orf89, HNRNPL, HIGD2A, MRPL58, SON, RBM8A, COL18A1, LIMD1, ARPC2, ARID4B, ATXN2, ANKRD46, TARS2, TRIR, TMEM121B, MRPL28, LEPROT, DNAJA3, PLA2G7, GFM1, METAP1, LUC7L2,
MYOZ1, EDF1, MRPS2, BCKDHA, NDUFA9, STX4, PPP1R14B, PRDX2, CYB5B, NDUFS2, NICN1, PHB1, PTCD3, TMEM150A, POLR2M, CD59, PPARGC1A, CNN2, MCCC1, SLC23A2, HMOX2, SEM1, MPDZ, NTPCR, CHCHD10,
CAPRIN2, GIMAP4, PSME3IP1, TNNT1, MRPL24, H2BC10, ATP5PO, CRNKL1, DAG1, NDUFS1, NDUFAB1, AOX1, PPT2, RPN1, PNCK, CD27, UBE2M, MSH2, UQCRQ, PRADC1, SNRNP40, PHYH, ABCD3, MMP15, PDHB,
RPUSD4, KMT5A, CRHR2, APIP, FZD9, JAK1, SDHD, CXXC5, FRAT2, COL4A1, CLEC3B, PVALB, PRSS23, SUSD6, DVL1, NDUFC1, CHGA, TIMM17B, COX6A1, MRPL43, KRT17, ESYT1, SRSF2, UQCR10, PFKM,
FDX1, UROS, TOX4, CD6, ZC3H11A, SCN1B, NDUFA7, SATB1, CKM, PTOV1, DRAP1, TCF15, CFTR, MRPL12, COQ10A, FNTA, COQ3, PSMD9, SIAH2, LAMTOR1, SYNGR1, POLR2L, GCSH, MXD1, CALML4,
CR1L, AK1, STIP1, ACAA1, RFLNB, PDIA4, SLC60A1, USP6NL, D2HGDH, MRPL3, SOD2, PARK7, CA8, PYCR3, HMBS, RBM18, BSG, IBTK, COL14A1, MRPL33, DPY30, UQCRC1, ATP2A1, INPP5D, MAP2K5,
CKAP5, OXCT1, CCND1, PGM1, PHLDA3, TCEA3, GRPEL2, UQCRC2, PHOSPHO1, ACAA2, DDAH2, YJU2, ITPR1, GTF3C3, RFC1, ETV1, BIN1, STX1A, TPI1, MRPL18, MAP3K1, RXRG, TRAPPC10, CHRNG, TUBA1B
